Set: arginine biosynthetic process (GO:0006526)
Species: Danio rerio
Database: FishEnrichr library GO Biological Process GeneRIF Predicted zscore
Set type: genes predicted for the term from their co-expression with genes already linked to it

Genes (92):
- kif11 (kinesin family member 11)
- avd (avidin)
- plxnb2a.1 (plexin b2a, tandem duplicate 1)
- fn1b (fibronectin 1b)
- cnp (2',3'-cyclic nucleotide 3' phosphodiesterase)
- sox18 (SRY-box transcription factor 18)
- llgl1 (LLGL scribble cell polarity complex component 1)
- mid1ip1l (MID1 interacting protein 1, like)
- tmprss4a (transmembrane serine protease 4a)
- dysf (dysferlin, limb girdle muscular dystrophy 2B (autosomal recessive))
- pik3c2b (phosphatidylinositol-4-phosphate 3-kinase, catalytic subunit type 2 beta)
- myh9a (myosin, heavy chain 9a, non-muscle)
- ehd1b (EH domain containing 1b)
- caprin2 (caprin family member 2)
- gfi1b (growth factor independent 1B transcriptional repressor)
- septin9a (septin 9a)
- ahctf1 (AT-hook containing transcription factor 1)
- jmjd6 (jumonji domain containing 6, arginine demethylase and lysine hydroxylase)
- ippk (inositol-pentakisphosphate 2-kinase)
- kdrl (kinase insert domain receptor like)
- cdh5 (cadherin 5)
- pard6gb (par-6 family cell polarity regulator gamma b)
- mt2 (metallothionein 2)
- bmb (brambleberry)
- ncaph (non-SMC condensin I complex, subunit H)
- pitpnaa (phosphatidylinositol transfer protein, alpha a)
- vegfc (vascular endothelial growth factor c)
- brca2 (BRCA2 DNA repair associated)
- chd8 (chromodomain helicase DNA binding protein 8)
- racgap1 (Rac GTPase activating protein 1)
- heatr1 (HEAT repeat containing 1)
- tgfb1b (transforming growth factor, beta 1b)
- stab2 (stabilin 2)
- smyd5 (SMYD family member 5)
- ctnna1 (catenin alpha 1)
- vclb (vinculin b)
- eng (endoglin)
- ninl (ninein-like)
- anln (anillin, actin binding protein)
- mylipa (myosin regulatory light chain interacting protein a)
- irag2 (inositol 1,4,5-triphosphate receptor associated 2)
- ncapd2 (non-SMC condensin I complex, subunit D2)
- lnx2b (ligand of numb-protein X 2b)
- micall2b (mical-like 2b)
- tmem88a (transmembrane protein 88 a)
- rab8a (RAB8A, member RAS oncogene family)
- rock2a (rho-associated, coiled-coil containing protein kinase 2a)
- sox7 (SRY-box transcription factor 7)
- mcc (MCC regulator of WNT signaling pathway)
- ctsba (cathepsin Ba)
- urb2 (URB2 ribosome biogenesis homolog)
- manf (mesencephalic astrocyte-derived neurotrophic factor)
- plk1 (polo-like kinase 1 (Drosophila))
- slc25a25a (solute carrier family 25 member 25a)
- p2rx4a (purinergic receptor P2X, ligand-gated ion channel, 4a)
- cdh1 (cadherin 1, type 1, E-cadherin (epithelial))
- itpr3 (inositol 1,4,5-trisphosphate receptor, type 3)
- pak4 (p21 protein (Cdc42/Rac)-activated kinase 4)
- ca15b (carbonic anhydrase 15b)
- tpm3 (tropomyosin 3)
- rbpja (recombination signal binding protein for immunoglobulin kappa J region a)
- hells (helicase, lymphoid specific)
- dtl (denticleless E3 ubiquitin protein ligase adapter)
- tie1 (tyrosine kinase with immunoglobulin-like and EGF-like domains 1)
- aspm (assembly factor for spindle microtubules)
- mkks (MKKS centrosomal shuttling protein)
- flt1 (fms related receptor tyrosine kinase 1)
- tnpo2a (transportin 2a)
- slc16a3b (solute carrier family 16 member 3b)
- gspt1l (G1 to S phase transition 1, like)
- asz1 (ankyrin repeat, SAM and basic leucine zipper domain containing 1)
- cyp11a1.1 (cytochrome P450 family 11 subfamily A member 1, tandem duplicate 1)
- ajuba (ajuba LIM protein)
- gadd45ab (growth arrest and DNA damage inducible alpha b)
- flna (filamin A, alpha (actin binding protein 280))
- ccnb2 (cyclin B2)
- lpp (LIM domain containing preferred translocation partner in lipoma)
- lmo7b (LIM domain 7b)
- bmp15 (bone morphogenetic protein 15)
- aurka (aurora kinase A)
- epcam (epithelial cell adhesion molecule)
- hmmr (hyaluronan mediated motility receptor)
- msna (moesin a)
- dnmt1 (DNA methyltransferase 1)
- top2a (DNA topoisomerase II alpha)
- cdt1 (chromatin licensing and DNA replication factor 1)
- apln (apelin)
- micall2a (mical-like 2a)
- ccnb1 (cyclin B1)
- sox19b (SRY-box transcription factor 19b)
- sass6 (SAS-6 centriolar assembly protein)
- bmp16 (bone morphogenetic protein 16)
